CILOMILAST
Homo sapiens, DGIdb

Targets (4):
- PDE4C (phosphodiesterase 4C): inhibitor; ChEMBL
- PDE4D (phosphodiesterase 4D): inhibitor; ChEMBL
- PDE4A (phosphodiesterase 4A): inhibitor; ChEMBL
- PDE4B (phosphodiesterase 4B): inhibitor; ChEMBL
